GO term: regulation of granulocyte chemotaxis
Species: Canis lupus familiaris
Database: Gene Ontology annotations
Description: Any process that modulates the rate, frequency or extent of granulocyte chemotaxis. Granulocyte chemotaxis is the movement of a granulocyte in response to an external stimulus.
Identifier: GO:0071622
Parent terms: is a regulation of leukocyte chemotaxis
Regulates: regulates granulocyte chemotaxis
Child terms with annotated genes: positive regulation of macrophage chemotaxis (10); negative regulation of granulocyte chemotaxis (2); positive regulation of granulocyte chemotaxis (13); regulation of neutrophil chemotaxis (16); regulation of eosinophil chemotaxis (1)
Aspect: biological process
Evidence codes: IBA biological aspect of ancestor; IEA electronic annotation

Genes annotated directly (1):
- CAMK1D (calcium/calmodulin dependent protein kinase ID): involved in, IBA; IEA

Further genes annotated to more specific terms (24):
A0A8I3Q4R3, AKIRIN1, BST1, C3AR1, C5AR1, C5AR2, CCL19, CCL21, CCR7, CMKLR1, CSF1, CXCL17, DAPK2, IL23A, JAM3, MCU, MOSPD2, MSTN, RAC2, RARRES2, S100A14, THBS4, TNFAIP6, TRPV4
